# extracellular matrix protein binding

Organism: Canis lupus familiaris
Source: Gene Ontology annotations
Aspect: molecular function
Evidence codes: IBA biological aspect of ancestor; IEA electronic annotation

Binding to a protein that is part of an extracellular matrix.

Genes annotated directly (4):
- MEPE (matrix extracellular phosphoglycoprotein): enables, IEA
- ITGAV (integrin subunit alpha V): enables, IEA
- ITGB8 (integrin subunit beta 8): enables, IEA
- CD248 (CD248 molecule): enables, IBA; IEA

Identifier: GO:1990430
Parent terms: is a protein binding
